Organism: Gallus gallus
Source: miEAA, miRBase Seed family mature

microRNAs (1):
- gga-miR-1677-3p

microRNA set: GACUUCA
